autosomal recessive spinocerebellar ataxia 8
Homo sapiens, Alliance of Genome Resources disease annotations

An autosomal recessive cerebellar ataxia characterized by slowly progressive neurodegeneration resulting in gait ataxia and other cerebellar signs, spasticity, secondary musculoskeletal abnormalities, and ocular movement anomalies that has material basis in homozygous or compound heterozygous mutation in SYNE1 on chromosome 6q25.2.

Identifier: DOID:0111618
Synonyms: Arca1; autosomal recessive ataxia, Beauce type; Autosomal Recessive Cerebellar Ataxia Type 1; recessive ataxia of Beauce; SCAR8; SYNE1-related autosomal recessive cerebellar ataxia
Parent terms: is a autosomal recessive cerebellar ataxia
Evidence codes: IAGP association of genotype and phenotype

Associated genes (1):
- SYNE1 (spectrin repeat containing nuclear envelope protein 1): implicated, IAGP PMID:27086870; IAGP
